Organism: Homo sapiens
Source: Harmonizome dataset CCLE Cell Line Gene Mutation Profiles
Set type: cell line
Association: gene-cell line associations by mutation of gene in cell line
Measurement: gene mutation by hybrid capture sequencing

Genes (60):
ILK TPH1 TRAF6 CXCR2 KAT6A MAP2K1 ALPK2 CIT NPR1 VHL NIPBL GUCY2C AXL NCAM1 LETM2 HGF FLNB MAML2 MAPK14 CDKN2A EP300 CARD10 TMPO ADAMTS19 FN1
SHH PTPRU PRKDC TRPS1 PRCC BRDT BLM MGA CLTCL1 FLI1 TRPM6 ADGRG4 GRIA3 AAK1 PRKCA CTBP2 TEC KTN1 NR1H2 HNF1A TP63 PKN2 FASLG RECQL4 ETV1
MN1 NFIA MYC MAML3 PTEN MAP3K1 PDE4DIP ABCC3 STK31 VEGFC

Set: MOGGUVW
disease: astrocytoma, anaplastic (Cell Line Ontology, CLO_0007818)
